Organism: Homo sapiens
Source: miEAA, NPInter mature

microRNAs (72):
hsa-miR-20a-3p, hsa-miR-302d-3p, hsa-miR-520b-3p, hsa-miR-142-3p, hsa-miR-219a-2-3p, hsa-miR-376a-5p, hsa-miR-626, hsa-miR-22-3p, hsa-miR-409-3p, hsa-miR-3126-3p, hsa-miR-586, hsa-miR-15a-3p, hsa-miR-20b-3p, hsa-miR-1236-3p, hsa-miR-493-3p, hsa-miR-135b-3p, hsa-miR-194-3p, hsa-miR-1193, hsa-miR-610, hsa-miR-188-3p, hsa-miR-17-3p, hsa-miR-4301, hsa-miR-15b-3p, hsa-miR-210-3p, hsa-miR-570-3p,
hsa-miR-497-3p, hsa-miR-379-3p, hsa-miR-431-5p, hsa-miR-924, hsa-miR-4300, hsa-miR-5590-3p, hsa-miR-3160-3p, hsa-miR-141-3p, hsa-miR-146b-3p, hsa-miR-92a-1-5p, hsa-miR-1248, hsa-miR-494-3p, hsa-miR-372-3p, hsa-miR-106a-3p, hsa-miR-135a-5p, hsa-miR-3162-5p, hsa-miR-302b-3p, hsa-miR-302a-3p, hsa-miR-181b-5p, hsa-miR-93-3p, hsa-miR-373-3p, hsa-miR-146a-3p, hsa-miR-195-3p, hsa-miR-520e-3p, hsa-miR-28-3p,
hsa-miR-520d-3p, hsa-miR-519d-3p, hsa-miR-526b-3p, hsa-miR-199b-5p, hsa-miR-106b-3p, hsa-miR-4268, hsa-miR-302e, hsa-miR-520c-3p, hsa-miR-520h, hsa-miR-520a-3p, hsa-miR-520f-3p, hsa-miR-365a-3p, hsa-miR-486-3p, hsa-miR-33b-3p, hsa-miR-181d-5p, hsa-miR-380-3p, hsa-miR-365b-3p, hsa-miR-302c-3p, hsa-miR-520g-3p, hsa-miR-548s, hsa-miR-33a-3p, hsa-miR-218-1-3p

microRNA set: MFN1
